Organism: Caenorhabditis elegans
Source: WormBase anatomy annotations

Genes expressed here (3):
- egl-18 (Putative transcription factor egl-18): WBPaper00004833
- elt-6 (Transcription factor elt-6): WBPaper00004833
- hcp-3 (Histone H3-like centromeric protein hcp-3): uncertain, WBPaper00005281

Structure: ABarappapapa
embryonic cell
Identifier: WBbt:0006060
Parent terms: is a apoptotic cell; is a embryonic cell
